Gene list: BUD13
Species: Homo sapiens
Database: Harmonizome dataset Pathway Commons Protein-Protein Interactions
Description: BUD13 homolog (S. cerevisiae).  (NCBI Entrez Gene Database, 84811)
Link: http://www.ncbi.nlm.nih.gov/gene/84811
Set type: interacting protein
Association: protein-protein associations from low-throughput or high-throughput protein-protein interaction data
Measurement: association by data aggregation

Genes (99):
- RSRC2 (arginine and serine rich coiled-coil 2)
- SDAD1 (SDA1 domain containing 1)
- GPKOW (G-patch domain and KOW motifs)
- CILK1 (ciliogenesis associated kinase 1)
- HSP90AA1 (heat shock protein 90 alpha family class A member 1)
- PLEC (plectin)
- UTP18 (UTP18 small subunit processome component)
- MCM2 (minichromosome maintenance complex component 2)
- NOP2 (NOP2 nucleolar protein)
- ARHGEF6 (Rac/Cdc42 guanine nucleotide exchange factor 6)
- ABLIM3 (actin binding LIM protein family member 3)
- FIP1L1 (factor interacting with PAPOLA and CPSF1)
- EXOSC9 (exosome component 9)
- DKC1 (dyskerin pseudouridine synthase 1)
- DDX39B (DExD-box helicase 39B)
- LMNB2 (lamin B2)
- LSR (lipolysis stimulated lipoprotein receptor)
- USP39 (ubiquitin specific peptidase 39)
- PIP (prolactin induced protein)
- DDX5 (DEAD-box helicase 5)
- PPAN (peter pan homolog)
- HSP90AB1 (heat shock protein 90 alpha family class B member 1)
- MCM6 (minichromosome maintenance complex component 6)
- DYRK1B (dual specificity tyrosine phosphorylation regulated kinase 1B)
- HIF1A (hypoxia inducible factor 1 subunit alpha)
- ARG1 (arginase 1)
- CHEK1 (checkpoint kinase 1)
- NPM1 (nucleophosmin 1)
- HACD3 (3-hydroxyacyl-CoA dehydratase 3)
- SRSF1 (serine and arginine rich splicing factor 1)
- DDX3X (DEAD-box helicase 3 X-linked)
- LAD1 (ladinin 1)
- PPP1R12A (protein phosphatase 1 regulatory subunit 12A)
- MIOS (meiosis regulator for oocyte development)
- LARP7 (La ribonucleoprotein 7, transcriptional regulator)
- DDX39A (DExD-box helicase 39A)
- ST6GAL2 (ST6 beta-galactoside alpha-2,6-sialyltransferase 2)
- ZC3H18 (zinc finger CCCH-type containing 18)
- LYN (LYN proto-oncogene, Src family tyrosine kinase)
- GTF3C2 (general transcription factor IIIC subunit 2)
- LIMA1 (LIM domain and actin binding 1)
- WDR43 (WD repeat domain 43)
- HPCAL1 (hippocalcin like 1)
- LMNA (lamin A/C)
- CTNNB1 (catenin beta 1)
- JUP (junction plakoglobin)
- BCLAF1 (BCL2 associated transcription factor 1)
- RBM14 (RNA binding motif protein 14)
- MYO1C (myosin IC)
- NUP88 (nucleoporin 88)
- CTTN (cortactin)
- ALG3 (ALG3 alpha-1,3- mannosyltransferase)
- MATR3 (matrin 3)
- SNW1 (SNW domain containing 1)
- MYLK2 (myosin light chain kinase 2)
- RBM39 (RNA binding motif protein 39)
- KIN (Kin17 DNA and RNA binding protein)
- MARVELD2 (MARVEL domain containing 2)
- CTNNA1 (catenin alpha 1)
- MCM4 (minichromosome maintenance complex component 4)
- CAMK2G (calcium/calmodulin dependent protein kinase II gamma)
- LMNB1 (lamin B1)
- XRN2 (5'-3' exoribonuclease 2)
- ZNF185 (zinc finger protein 185 with LIM domain)
- ARHGEF7 (Rho guanine nucleotide exchange factor 7)
- SIPA1L1 (signal induced proliferation associated 1 like 1)
- STT3B (STT3 oligosaccharyltransferase complex catalytic subunit B)
- DHX16 (DEAH-box helicase 16)
- UBC (ubiquitin C)
- AHNAK (AHNAK nucleoprotein)
- PKP2 (plakophilin 2)
- RBMX2 (RNA binding motif protein X-linked 2)
- TTC7A (tetratricopeptide repeat domain 7A)
- RGS7 (regulator of G protein signaling 7)
- SERPINH1 (serpin family H member 1)
- GFPT1 (glutamine--fructose-6-phosphate transaminase 1)
- SNTB2 (syntrophin beta 2)
- CTNND1 (catenin delta 1)
- APOD (apolipoprotein D)
- HNRNPA1 (heterogeneous nuclear ribonucleoprotein A1)
- ESR1 (estrogen receptor 1)
- LZTS2 (leucine zipper tumor suppressor 2)
- ILF3 (interleukin enhancer binding factor 3)
- DDX51 (DEAD-box helicase 51)
- DDX21 (DExD-box helicase 21)
- DSG1 (desmoglein 1)
- CWC22 (CWC22 spliceosome associated protein)
- CLTCL1 (clathrin heavy chain like 1)
- IQSEC1 (IQ motif and Sec7 domain ArfGEF 1)
- NOP56 (NOP56 ribonucleoprotein)
- ADD3 (adducin 3)
- DTX3L (deltex E3 ubiquitin ligase 3L)
- MCM7 (minichromosome maintenance complex component 7)
- PRKCD (protein kinase C delta)
- ACTB (actin beta)
- PKP3 (plakophilin 3)
- PRPF3 (pre-mRNA processing factor 3)
- THRAP3 (thyroid hormone receptor associated protein 3)
- JCAD (junctional cadherin 5 associated)
